autophagosome membrane
Xenopus tropicalis, Gene Ontology annotations

The lipid bilayer surrounding an autophagosome, a double-membrane-bounded vesicle in which endogenous cellular material is sequestered.

Identifier: GO:0000421
Synonyms: autophagic vacuole membrane
Parent terms: is a vacuolar membrane; part of autophagosome
Aspect: cellular component
Evidence codes: IBA biological aspect of ancestor; IEA electronic annotation; ISS sequence or structural similarity

Genes annotated directly (2):
- tecpr1 (tectonin beta-propeller repeat containing 1): located in, ISS; IEA | is active in, IBA
- jmy (junction mediating and regulatory protein, p53 cofactor): located in, ISS; IEA

Genes annotated directly: located in, IEA (10):
atp6ap2, tmem150b, tm9sf1, rab24, calcoco2, snap29, sting1, rab30, atp13a2, atg9a

Genes annotated directly: located in, IEA | is active in, IBA (4):
atg16l1, lamp2, map1lc3a, map1lc3b

Genes annotated directly: is active in, IBA (8):
gabarapl2, map1lc3c, tex264, gabarapl1, rubcnl, atg12, gabarap, LOC100496229
